CG6683 (uncharacterized protein)
Drosophila melanogaster, GTRD 18.06

Method: at least one ChIP-seq meta-cluster of the factor in the promoter, -1000 to +100 bp from the transcription start site

Bound genes (95):
Spec2, eIF2Bbeta, RpL13A, yps, CG12929, CG8353, CG6345, CG42564, RpL31, Nup37, mRpL23, PNPase, CG8419, SLC5A11, CG4586, eIF6, Dph4, Arl1, RpL34b, snoRNA:Me28S-U2134a, ph-p, moody, RpL24, Hsp83, CG8372,
CRAT, TRAM, CHMP2B, Tcs5, aralar1, CG14100, Wdr37, CG14762, Ugalt, RpS27, CG8132, asRNA:CR45928, Setd3, brm, CG9004, mir-4981, CG18622, CG15747, Regnase-1, prage, CG32267, Fbw5, Alg3, CG43850, Art3,
CG11357, mRpS10, mRpL41, fkh, FBgn0264816, tank, CG13921, CG12194, Hr51, CG14965, Toll-7, lncRNA:CR43126, CG5805, CG42784, Mad, for, GstE13, CG8079, CG32243, CG3552, amon, snoRNA:Me28S-U2134b, CG8360, Ets96B, CG5335,
bgcn, Hsp27, CG9147, CIA30, RpS15Aa, sp3, jp, lncRNA:CR42794, CG34316, CG3437, nebu, org-1, CG16956, cpo, CG10165, lncRNA:CR31840, Gprk2, CG32115, CG7601, Dll
